# PMC4816337 F1

Organism: Homo sapiens
Source: Enrichr library PFOCR Pathways 2023
Set type: genes read from a pathway figure of a published paper
Resource: https://pfocr.wikipathways.org/

Genes (10):
C5 C6 C7 C9 CD59 CD59B CR1 FH FLNB TCN1

Study: PMC4816337
